Organism: Homo sapiens
Source: Probes & Drugs

Targets (4):
- ACHE (acetylcholinesterase (Yt blood group)): biochemical pActivity 7.2
- CNR1 (cannabinoid receptor 1): biochemical pActivity 8.54; cellular pActivity 6.56
- FAAH (fatty acid amide hydrolase): biochemical pActivity 6.87
- MGLL (monoglyceride lipase): biochemical pActivity 8.0

Compound: CHLORPHRIFOS OXON
